regulation of ossification (GO:0030278)
Homo sapiens, miEAA, GO Annotations indirect mature

microRNAs (95):
hsa-miR-454-3p, hsa-miR-3913-3p, hsa-miR-4671-3p, hsa-miR-4742-3p, hsa-miR-338-3p, hsa-miR-3655, hsa-miR-346, hsa-miR-511-5p, hsa-miR-6748-3p, hsa-miR-6875-3p, hsa-miR-5571-3p, hsa-miR-4768-5p, hsa-miR-21-5p, hsa-miR-4650-5p, hsa-miR-4638-3p, hsa-miR-486-5p, hsa-miR-1236-3p, hsa-miR-500b-3p, hsa-miR-301a-3p, hsa-miR-662, hsa-miR-4310, hsa-miR-1207-3p, hsa-miR-520h, hsa-miR-6512-3p, hsa-miR-489-3p,
hsa-miR-92a-3p, hsa-miR-6833-3p, hsa-miR-1306-5p, hsa-miR-6845-3p, hsa-miR-365a-3p, hsa-miR-197-3p, hsa-miR-34a-5p, hsa-miR-484, hsa-miR-7975, hsa-miR-6862-3p, hsa-miR-889-3p, hsa-miR-431-5p, hsa-miR-6869-5p, hsa-miR-877-3p, hsa-miR-7152-5p, hsa-miR-6080, hsa-miR-1266-3p, hsa-miR-520g-3p, hsa-miR-1976, hsa-miR-1228-3p, hsa-miR-3943, hsa-miR-345-3p, hsa-miR-4778-3p, hsa-miR-6515-3p, hsa-miR-92b-3p,
hsa-miR-4468, hsa-miR-382-5p, hsa-miR-95-5p, hsa-miR-7977, hsa-miR-6885-3p, hsa-miR-1972, hsa-miR-1251-3p, hsa-miR-5197-3p, hsa-miR-4295, hsa-miR-4760-3p, hsa-miR-5699-3p, hsa-miR-186-5p, hsa-miR-3133, hsa-miR-6749-3p, hsa-miR-3074-5p, hsa-miR-148b-3p, hsa-miR-7157-5p, hsa-miR-6720-5p, hsa-miR-640, hsa-miR-6732-3p, hsa-miR-106a-3p, hsa-miR-384, hsa-miR-335-5p, hsa-miR-9-5p, hsa-miR-148a-3p,
hsa-miR-130a-3p, hsa-miR-6512-5p, hsa-miR-6873-3p, hsa-miR-183-5p, hsa-miR-548ah-5p, hsa-miR-4421, hsa-let-7b-5p, hsa-miR-1-3p, hsa-miR-3666, hsa-miR-130b-3p, hsa-miR-4267, hsa-miR-26a-5p, hsa-miR-32-5p, hsa-miR-19b-3p, hsa-miR-1911-5p, hsa-miR-3609, hsa-miR-6809-3p, hsa-miR-301b-3p, hsa-miR-3146, hsa-miR-141-5p
